GO term: ferric-chelate reductase (NADPH) activity
Species: Homo sapiens
Database: Gene Ontology annotations
Description: Catalysis of the reaction: 2 a Fe(II)-siderophore + NADP+ + H+ = 2 a Fe(III)-siderophore + NADPH.
Identifier: GO:0052851
Synonyms: ferric reductase, NADPH-dependent activity
Parent terms: is a ferric-chelate reductase activity
Aspect: molecular function
Evidence codes: IBA biological aspect of ancestor; IDA direct assay; IEA electronic annotation

Genes annotated directly (3):
- STEAP4 (STEAP4 metalloreductase): enables, IDA PMID:30337524; IBA; IEA
- STEAP3 (STEAP3 metalloreductase): enables, IDA PMID:26205815; IBA
- STEAP2 (STEAP2 metalloreductase): enables, IBA; IEA

Shown not to apply (1):
- STEAP1 (STEAP family member 1): enables, IDA PMID:32409586
